Organism: Schizosaccharomyces pombe
Source: PomBase single-locus phenotype annotations

Genes whose perturbation gives this phenotype (1):
- cdc2 (cyclin-dependent protein kinase Cdk1/Cdc2): cdc2-3w (amino_acid_mutation, Not assayed or wild type, microscopy) PMID:37787465

Phenotype: increased vegetative cell population growth on lactate carbon source
A vegetative cell population phenotype in which cell growth is increased relative to normal in a medium containing lactate as the carbon source.
Identifier: FYPO:0008213
Parent terms: is a increased vegetative cell population growth
